Set: endothelial microparticle
Species: Homo sapiens
Database: Harmonizome dataset COMPARTMENTS Text-mining Protein Localization Evidence Scores
Description: A blood microparticle that is derived from, and contains membrane receptors as well as other proteins characteristic of, an endothelial cell. (Gene Ontology, GO_0072563)
Set type: cellular component
Association: protein-cellular component associations from automated text-mining of biomedical literature
Measurement: association by text-mining

Genes (46):
- MAEA (macrophage erythroblast attacher, E3 ubiquitin ligase)
- HBA1 (hemoglobin subunit alpha 1)
- HBA2 (hemoglobin subunit alpha 2)
- GP1BA (glycoprotein Ib platelet subunit alpha)
- SELE (selectin E)
- MCAM (melanoma cell adhesion molecule)
- ANXA5 (annexin A5)
- KDR (kinase insert domain receptor)
- GP9 (glycoprotein IX platelet)
- ICAM1 (intercellular adhesion molecule 1)
- THBD (thrombomodulin)
- VWF (von Willebrand factor)
- CD34 (CD34 molecule)
- VCAM1 (vascular cell adhesion molecule 1)
- F3 (coagulation factor III, tissue factor)
- PROM1 (prominin 1)
- SELP (selectin P)
- CRP (C-reactive protein)
- ITGA2B (integrin subunit alpha 2b)
- ENG (endoglin)
- CDH5 (cadherin 5)
- MFGE8 (milk fat globule EGF and factor V/VIII domain containing)
- ESAM (endothelial cell adhesion molecule)
- SPRED1 (sprouty related EVH1 domain containing 1)
- ADAMTS13 (ADAM metallopeptidase with thrombospondin type 1 motif 13)
- PROCR (protein C receptor)
- TNF (tumor necrosis factor)
- CEACAM8 (CEA cell adhesion molecule 8)
- CADM1 (cell adhesion molecule 1)
- HSH2D (hematopoietic SH2 domain containing)
- UBAP1 (ubiquitin associated protein 1)
- PLAT (plasminogen activator, tissue type)
- S100A12 (S100 calcium binding protein A12)
- SERPINE1 (serpin family E member 1)
- ITGAM (integrin subunit alpha M)
- IL6 (interleukin 6)
- HDAC11 (histone deacetylase 11)
- ENO3 (enolase 3)
- PGF (placental growth factor)
- GMPS (guanosine monophosphate synthase)
- CDH13 (cadherin 13)
- VEGFA (vascular endothelial growth factor A)
- NOS3 (nitric oxide synthase 3)
- ABO (ABO, alpha 1-3-N-acetylgalactosaminyltransferase and alpha 1-3-galactosyltransferase)
- SEBOX (SEBOX homeobox)
- CILK1 (ciliogenesis associated kinase 1)
